# phagocytosis, recognition

Organism: Gallus gallus
Source: Gene Ontology annotations
Aspect: biological process
Evidence codes: IBA biological aspect of ancestor; IEA electronic annotation

The initial step in phagocytosis involving adhesion to bacteria, immune complexes and other particulate matter, or an apoptotic cell and based on recognition of factors such as bacterial cell wall components, opsonins like complement and antibody or protein receptors and lipids like phosphatidyl serine, and leading to intracellular signaling in the phagocytosing cell.

Genes annotated directly (2):
- COLEC12 (collectin subfamily member 12): involved in, IBA
- A0A8V0XYT9: involved in, IEA

Further genes annotated to more specific terms (1):
SCARB1

Identifier: GO:0006910
Synonyms: recognition of phagocytosed substance by phagocytic cell
Parent terms: is a cell recognition; part of phagocytosis
Child terms with annotated genes: recognition of apoptotic cell (1)
